Organism: Danio rerio
Source: Alliance of Genome Resources curated wild-type expression
Aspect: zebrafish anatomy

Genes expressed here (10):
- alas2 (5'-aminolevulinate synthase 2): (Segmentation:26+ somites, RNA in situ) PMID:18941117
- drl (draculin): (Segmentation:10-13 somites, RNA in situ) PMID:10433904
- epor (erythropoietin receptor): (Larval:Days 7-13, RNA in situ) PMID:17579187
- gata1a (GATA binding protein 1a): (Hatching:Long-pec, RNA in situ) PMID:17579187; (Hatching:Pec-fin, RNA in situ) PMID:17579187; 38 more
- hbae1.1 (hemoglobin, alpha embryonic 1.1): (Segmentation:14-19 somites, RNA in situ) PMID:28877957; (Pharyngula:Prim-5, RNA in situ) PMID:28877957; 1 more
- ikzf1 (IKAROS family zinc finger 1 (Ikaros)): (Pharyngula:High-pec, RNA in situ) PMID:17579187; (Larval:Day 4, RNA in situ) PMID:17579187; 7 more
- mpx (myeloid-specific peroxidase): (Pharyngula:Prim-5, RNA in situ) PMID:23416069; (Larval:Protruding-mouth, RNA in situ) PMID:23416069
- myb (MYB proto-oncogene, transcription factor): (Larval:Days 7-13, RNA in situ) PMID:17579187
- spi1b (Spi-1 proto-oncogene b): (Segmentation:26+ somites, RNA in situ) PMID:32494702
- tal1 (T-cell acute lymphocytic leukemia 1): (Pharyngula:High-pec, RNA in situ) PMID:17579187; (Larval:Days 7-13, RNA in situ) PMID:17579187; 8 more

Structure: erythroid progenitor cell
A progenitor cell committed to the erythroid lineage.
Identifier: ZFA:0009015
Parent terms: is a anatomical entity; is a myeloid lineage restricted progenitor cell
